protein storage
Macaca mulatta, Gene Ontology annotations

The accumulation and maintenance in cells of proteins. Protein reserves can be accumulated during early developmental stages for mobilization and utilization at later stages of development.

Identifier: GO:0140089
Parent terms: is a nutrient storage
Aspect: biological process
Evidence codes: IEA electronic annotation; ISS sequence or structural similarity

Genes annotated directly (3):
- PADI6 (peptidyl arginine deiminase 6): involved in, IEA
- TLE6 (TLE family member 6, subcortical maternal complex member): involved in, IEA
- KHDC3L (KH domain containing 3 like, subcortical maternal complex member): involved in, ISS
